Organism: Mus musculus
Source: MSigDB 2026.2.Mm, GO biological process

Members (227):
AA986860 Abhd2 Acod1 Adtrp Agtr1a Agtr1b Agtr2 Ahr Akap13 Anxa1 Aqp1 Ar Ass1 Atp1a1 Atp1a2 Atp5f1a Bdnf Bmal1 Bmp4 Brca1 Calcoco1 Calr Carm1 Casp9 Ccdc62
Ccl2 Cdk12 Cflar Clock Cnot1 Cnot2 Cnot3 Cnot9 Cpe Crebrf Crh Cry1 Cry2 Cst11 Cyp7b1 Dab2 Daxx Ddit4 Ddrgk1 Ddx17 Ddx5 Dnaaf4 Dnaja1 Edn1 Eif4e
Eif4ebp1 Ep300 Ephx1 Errfi1 Esr1 Esr2 Esrra Esrrb Esrrg Etnppl Fam107a Fbxo32 Fkbp4 Foxa1 Foxh1 Foxo1 Foxo3 Foxp1 Fshr Gdnf Gh Ghrhr Gm42742 Gper1 Gsk3a
Gsk3b Gstp1 Hcn2 Hdac1 Hdac2 Hdac6 Heyl Hmga2 Hmgcs2 Hnrnpu Ifnb1 Igf1 Il17a Isl1 Jak2 Kank2 Kdm3a Kdm4c Kdm5d Klf9 Kmt2d Lats1 Lbh Lmo3 Med1
Mettl21c Mgarp Mir155 Mir21a Mstn mt-Nd3 Myod1 Ncoa1 Ncoa2 Ncoa3 Ncor1 Ncor2 Nedd4 Neurod1 Nkx3-1 Nodal Npas4 Npc1 Nr0b1 Nr3c1 Nr3c2 Ntrk2 Or51e2 Padi2 Pak1
Paqr7 Paqr8 Park7 Parp1 Pck1 Pck2 Pde3a Per1 Pgr Phb1 Phb2 Pias2 Pou4f2 Ppara Ppargc1b Ppp5c Prmt2 Psmc3ip Pten Ptges3 Rbfox2 Rest Rhoa Rnf14 Rnf6
Rpl32 Rps6kb1 Rwdd1 Rxra Rxrb Rxrg Safb Safb2 Scgb2a2 Scnn1a Scnn1b Scnn1g Serpinf1 Sfrp1 Sgk1 Shq1 Sirt1 Skp2 Smarca4 Smyd3 Sox10 Srarp Src Sstr2 Sstr4
Sstr5 Star Stc1 Strn3 Sva Taf7 Tbx2 Tcf21 Tcf7l2 Tfpi Tgfb1 Thap11 Tmf1 Trerf1 Trim63 Trim68 Trip4 Trp63 Uba5 Ube2i Ube2l3 Ube3a Ubr5 Ufl1 Ufm1
Ufsp2 Ugt1a1 Ugt1a2 Ugt1a6a Ugt1a6b Ugt1a7c Ugt1a8 Ugt1a9 Uri1 Usp26 Usp8 Vdr Vps11 Vps18 Vps54 Wbp2 Ywhah Zbtb7a Zdhhc7 Zfp36 Zfp366 Zfp36l1 Zfp36l2 Zfp747 Zfp747l1
Zfp764 Zmiz1

Gene set: GOBP_CELLULAR_RESPONSE_TO_STEROID_HORMONE_STIMULUS
cellular response to steroid hormone stimulus
Exact source: GO:0071383
